Relations of Homo sapiens H4C2 in curated interaction databases, through Pathway Commons (part 2 of 3)

H4C2 interacts with HIRIP3 (BioGRID) [PMID 22863883, 30804502]; HJURP (IntAct/BioGRID) [PMID 19410544, 20080577, 21478274, 33961781]; HLA-A (BIND) [PMID 15688035]; HLTF (BioGRID) [PMID 27248496, 30804502]; HMBOX1 (BioGRID) [PMID 30804502]; HMG20A (BioGRID) [PMID 27248496, 30804502]; HMG20B (BioGRID) [PMID 30804502]; HMGA1 (IntAct/BioGRID) [PMID 30021884, 30804502, 35271311]; HMGA2 (BioGRID) [PMID 36835656]; HMGB1 (IntAct/BioGRID) [PMID 29721183, 30804502]; HMGB2 (BioGRID) [PMID 27248496]; HMGN1 (BIND/BioGRID) [PMID 15345777, 30804502]; HMGN2 (IntAct/BioGRID) [PMID 30021884, 30804502]; HMGN3 (BioGRID) [PMID 30804502]; HMGN4 (BioGRID) [PMID 30804502, 33961781]; HMGN5 (BioGRID) [PMID 30804502, 35271311]; HMGXB4 (BioGRID) [PMID 30804502]; HNRNPA0 (BioGRID) [PMID 27248496, 30804502]; HNRNPA1 (BioGRID) [PMID 30804502]; HNRNPA2B1 (BioGRID) [PMID 27248496, 30804502]; HNRNPA3 (IntAct/BioGRID) [PMID 24502978, 27248496, 30804502]; HNRNPAB (BioGRID) [PMID 27248496, 30804502]; HNRNPC (BioGRID) [PMID 27248496, 30804502]; HNRNPCL2 (IntAct) [PMID 24502978]; HNRNPD (BioGRID) [PMID 26318153, 27248496, 30804502].
H4C2 interacts with HNRNPDL (BioGRID) [PMID 30804502]; HNRNPF (BioGRID) [PMID 30804502]; HNRNPH1 (IntAct/BioGRID) [PMID 24502978, 30804502]; HNRNPH2 (BioGRID) [PMID 30804502]; HNRNPH3 (BioGRID) [PMID 30804502]; HNRNPK (BioGRID) [PMID 30804502]; HNRNPL (BioGRID) [PMID 30804502]; HNRNPM (BioGRID) [PMID 30804502]; HNRNPR (BioGRID) [PMID 30804502, 35831314]; HNRNPU (IntAct/BioGRID) [PMID 24502978, 30804502]; HNRNPUL1 (BioGRID) [PMID 27248496, 30804502]; HNRNPUL2-BSCL2 (BioGRID) [PMID 30804502]; HOMEZ (BioGRID) [PMID 30804502]; HOXA10 (BioGRID) [PMID 30804502]; HOXA11 (BioGRID) [PMID 30804502]; HOXA3 (BioGRID) [PMID 30804502]; HOXC10 (BIND/BioGRID) [PMID 15616580, 30804502]; HOXC11 (BioGRID) [PMID 30804502]; HOXC8 (BIND) [PMID 15616580]; HOXC9 (BioGRID) [PMID 30804502]; HOXD9 (BioGRID) [PMID 30804502]; HP1BP3 (BioGRID) [PMID 30804502]; HPF1 (BioGRID) [PMID 27067600]; HSF1 (BioGRID) [PMID 36339263]; HSP90B1 (BioGRID) [PMID 27248496].
H4C2 interacts with HSPA1A (BioGRID) [PMID 27248496, 30804502]; HSPA1B (BioGRID) [PMID 27248496, 30804502]; HSPA4L (BioGRID) [PMID 27248496]; HSPA5 (BioGRID) [PMID 30804502, 35831314, 36042349]; HSPA6 (BioGRID) [PMID 30804502]; HSPA7 (IntAct/BioGRID) [PMID 27248496, 30021884, 30804502]; HSPA8 (BioGRID) [PMID 27248496, 30804502, 32687490]; HSPA9 (BioGRID) [PMID 30804502]; HSPB1 (BioGRID) [PMID 30804502]; HSPD1 (BioGRID) [PMID 30804502]; HSPH1 (BioGRID) [PMID 22863883, 27248496]; HTATSF1 (BioGRID) [PMID 30804502]; HTT (IntAct) [PMID 32814053]; HULC (BioGRID) [PMID 32572027]; IARS1 (BioGRID) [PMID 27248496]; IFI16 (BioGRID) [PMID 30804502]; IFI6 (BIND) [PMID 15502823]; IFNAR1 (BIND) [PMID 15345777]; IFNGR2 (BIND) [PMID 15345777]; IGFBP3 (BioGRID) [PMID 30725116]; IGFBP6 (BIND) [PMID 15616580]; IGSF3 (IntAct/BioGRID) [PMID 30021884]; IK (BioGRID) [PMID 30804502]; IKBIP (BioGRID) [PMID 30804502]; IL10RB (BIND) [PMID 15345777].
H4C2 interacts with IL12B (IntAct) [PMID 21310195]; IL2 (IntAct) [PMID 23543754]; ILF2 (BioGRID) [PMID 30804502]; ILF3 (BioGRID) [PMID 30804502]; ILVBL (BioGRID) [PMID 30804502]; IMPDH2 (BioGRID) [PMID 34079125]; ING1 (BioGRID) [PMID 30804502]; ING2 (BioGRID) [PMID 30804502]; ING3 (BioGRID) [PMID 30804502]; ING4 (BioGRID) [PMID 30804502]; ING5 (BioGRID) [PMID 30804502]; INIP (BioGRID) [PMID 30804502]; INO80 (IntAct/BioGRID) [PMID 19014934, 27248496, 29643506, 30804502]; INO80B (IntAct) [PMID 29643506]; INO80B-WBP1 (BioGRID) [PMID 30804502]; INO80C (BioGRID) [PMID 30804502]; INO80D (BioGRID) [PMID 30804502]; INO80E (BioGRID) [PMID 30804502]; INTS1 (BioGRID) [PMID 27248496, 30804502]; INTS10 (BioGRID) [PMID 30804502]; INTS11 (BioGRID) [PMID 30804502]; INTS12 (BioGRID) [PMID 30804502]; INTS13 (BioGRID) [PMID 30804502]; INTS14 (BioGRID) [PMID 27248496, 30804502]; INTS2 (BioGRID) [PMID 30804502].
H4C2 interacts with INTS3 (BioGRID) [PMID 30804502]; INTS4 (BioGRID) [PMID 30804502]; INTS5 (BioGRID) [PMID 30804502]; INTS6 (BioGRID) [PMID 30804502]; INTS7 (BioGRID) [PMID 30804502]; INTS9 (BioGRID) [PMID 30804502]; IPO4 (IntAct/BioGRID) [PMID 28514442, 33961781, 35831314]; IPO5 (BioGRID) [PMID 27248496]; IPO8 (BIND) [PMID 15616580]; IPO9 (IntAct) [PMID 24463511]; IQANK1 (IntAct) [PMID 24502978]; ISG20L2 (BioGRID) [PMID 30804502]; ISY1 (BioGRID) [PMID 30804502]; ITFG1 (BioGRID) [PMID 25437307]; ITGA4 (BioGRID) [PMID 22623428]; ITPR3 (BIND/BioGRID) [PMID 15688035, 30804502]; ITSN1 (BIND) [PMID 15345777]; IVL (IntAct) [PMID 26763441]; IWS1 (BioGRID) [PMID 30804502]; JADE1 (BioGRID) [PMID 29382722]; JADE3 (BioGRID) [PMID 30804502]; JAZF1 (BioGRID) [PMID 30804502]; JDP2 (BioGRID) [PMID 30804502]; JMJD1C (BioGRID) [PMID 30804502]; JMJD4 (IntAct) [PMID 24360279].
H4C2 interacts with JMJD6 (BioGRID) [PMID 22863883, 29373688]; JPH2 (IntAct/BioGRID) [PMID 30021884]; JRKL (BioGRID) [PMID 30804502]; JUN (IntAct/BioGRID) [PMID 25609649, 30804502]; JUNB (BioGRID) [PMID 30804502]; JUND (BioGRID) [PMID 30804502]; KANSL1 (BioGRID) [PMID 30804502]; KANSL2 (BioGRID) [PMID 30804502]; KANSL3 (BioGRID) [PMID 30804502]; KARS1 (BioGRID) [PMID 30804502]; KAT14 (BioGRID) [PMID 19103755, 30804502, 30890647]; KAT2A (BioGRID) [PMID 8684459, 14752096, 16096645, 16287840, 18206973, 30804502]; KAT2B (BIND/BioGRID) [PMID 8684459, 10777601, 10891493, 10958685, 11163245, 11818576 and 11 more]; KAT5 (IntAct/BioGRID) [PMID 10966108, 15005629, 16287840, 16844118, 19783983, 20351180 and 8 more]; KAT6A (BioGRID) [PMID 11742995, 17925393, 23431171, 26625199, 30804502, 36180891]; KAT7 (BioGRID) [PMID 15963510, 19393168, 20129055, 26625199, 27248496, 29382722 and 1 more]; KAT8 (BioGRID) [PMID 16227571, 19766566, 23415232, 30804502]; KCNAB1 (BIND) [PMID 15688037]; KCNJ15 (BIND) [PMID 15345777]; KDM1A (BioGRID) [PMID 30804502, 34079125]; KDM1B (BioGRID) [PMID 30804502]; KDM2A (IntAct/BioGRID) [PMID 24981860, 30804502]; KDM2B (BioGRID) [PMID 30804502]; KDM4A (IntAct/BioGRID) [PMID 16415788, 17190600, 22373579]; KDM4B (IntAct) [PMID 22373579].
H4C2 interacts with KDM5A (BioGRID) [PMID 30804502]; KDM6A (BioGRID) [PMID 30804502]; KHDRBS1 (BioGRID) [PMID 30804502]; KIF11 (BioGRID) [PMID 27248496]; KIF14 (BioGRID) [PMID 31586073]; KIF18B (BioGRID) [PMID 27248496, 30804502]; KIF20A (BioGRID) [PMID 30804502, 31586073]; KIF22 (BioGRID) [PMID 30804502]; KIF23 (BioGRID) [PMID 30804502, 31586073]; KIF2C (BioGRID) [PMID 30804502]; KIF3A (IntAct) [PMID 30021884]; KIF4A (BioGRID) [PMID 27248496, 30804502]; KLF13 (BioGRID) [PMID 30804502]; KLF16 (BioGRID) [PMID 30804502]; KLF4 (BioGRID) [PMID 30804502]; KLF5 (BioGRID) [PMID 30804502]; KLHL20 (BioGRID) [PMID 33961781]; KMT2A (BioGRID) [PMID 16878130, 20452361, 27248496, 30804502]; KMT2B (BioGRID) [PMID 30804502]; KMT2C (BioGRID) [PMID 30604749, 30804502, 31127101]; KMT2D (BioGRID) [PMID 30604749, 30804502, 31127101]; KMT5A (IntAct/BioGRID) [PMID 12121615, 15933069, 15933070, 15964846, 18418072, 18512960 and 3 more]; KMT5B (BioGRID) [PMID 15145825]; KMT5C (BioGRID) [PMID 15145825]; KNOP1 (BioGRID) [PMID 30804502].
H4C2 interacts with KPNA2 (BioGRID) [PMID 30804502]; KPNA4 (IntAct) [PMID 22810585]; KPNA5 (IntAct) [PMID 22810585]; KPNB1 (BioGRID) [PMID 30804502]; KRR1 (BioGRID) [PMID 33961781]; KRT17 (BioGRID) [PMID 29859926]; KRT18 (BioGRID) [PMID 27248496, 30804502]; KRT19 (BioGRID) [PMID 27248496]; KRT6B (BIND) [PMID 15616580]; KRT8 (BIND/BioGRID) [PMID 15616580, 27248496]; KRTAP6-3 (BIND) [PMID 15345777]; KTN1 (BioGRID) [PMID 30804502]; L3MBTL1 (IntAct/BioGRID) [PMID 16415788, 17540172, 18026117]; L3MBTL2 (BioGRID) [PMID 20385135, 21596310, 24369422, 30804502]; L3MBTL3 (BioGRID) [PMID 30804502]; LAMA4 (BIND) [PMID 15688035]; LARP1B (IntAct/BioGRID) [PMID 30021884]; LARP7 (BioGRID) [PMID 26725010, 29845934]; LARS1 (BioGRID) [PMID 27248496]; LAS1L (BioGRID) [PMID 30804502]; LATS1 (BioGRID) [PMID 35941108]; LBR (BioGRID) [PMID 22052904, 30804502]; LCA5L (BIND) [PMID 15345777]; LCOR (BioGRID) [PMID 30804502]; LDLR (BioGRID) [PMID 30804502].
H4C2 interacts with LEMD2 (BioGRID) [PMID 30804502]; LEMD3 (BioGRID) [PMID 30804502]; LEO1 (BioGRID) [PMID 30804502]; LGALS9 (BioGRID) [PMID 31995728]; LIG3 (BioGRID) [PMID 27248496, 30804502]; LIN37 (IntAct/BioGRID) [PMID 17531812, 30804502]; LIN52 (BioGRID) [PMID 30804502]; LIN54 (IntAct/BioGRID) [PMID 17531812, 30804502]; LIN9 (BioGRID) [PMID 30804502]; LINC00479 (BIND) [PMID 15345777]; LLPH (BioGRID) [PMID 30804502]; LMNA (BioGRID) [PMID 25948554, 27248496, 30419336, 30804502]; LMNB1 (BioGRID) [PMID 30804502, 35271311]; LMNB2 (BioGRID) [PMID 30804502]; LMO3 (IntAct) [PMID 32814053]; LMO7 (BioGRID) [PMID 30804502]; LOXL2 (BioGRID) [PMID 31409639]; LRBA (BIND) [PMID 15616580]; LRIF1 (BioGRID) [PMID 30804502]; LRPPRC (IntAct/BioGRID) [PMID 24502978, 27248496]; LRRC59 (BioGRID) [PMID 30804502]; LRRK2 (IntAct) [PMID 31046837]; LRWD1 (BioGRID) [PMID 20850016, 27248496, 30804502]; LSM2 (BioGRID) [PMID 30804502]; LSM3 (BioGRID) [PMID 30804502].
H4C2 interacts with LSM4 (BioGRID) [PMID 30804502]; LSM5 (BioGRID) [PMID 30804502]; LSM6 (BioGRID) [PMID 30804502]; LSM7 (BioGRID) [PMID 30804502]; LTF (BIND) [PMID 15688037]; LUC7L (BioGRID) [PMID 30804502]; LUC7L2 (BioGRID) [PMID 30804502]; LUC7L3 (BioGRID) [PMID 30804502]; LUZP4 (BioGRID) [PMID 25662211]; LYAR (BioGRID) [PMID 30804502]; MACO1 (BioGRID) [PMID 30804502]; MACROH2A1 (BIND/IntAct/BioGRID) [PMID 16107708, 24502978, 25417162, 27248496, 33961781]; MACROH2A2 (BioGRID) [PMID 33961781]; MAFF (BioGRID) [PMID 30804502]; MAFG (BioGRID) [PMID 30804502]; MAFK (BioGRID) [PMID 30804502]; MAGOH (IntAct/BioGRID) [PMID 23084401]; MAGOHB (BioGRID) [PMID 30804502]; MAGT1 (BioGRID) [PMID 30804502]; MALAT1 (BioGRID) [PMID 28973437]; MANF (BIND) [PMID 15688037]; MAP1B (BioGRID) [PMID 27248496]; MAP3K1 (IntAct) [PMID 14743216]; MAP3K3 (IntAct) [PMID 14743216]; MAP3K7 (BIND/IntAct) [PMID 14743216, 15688035].
H4C2 interacts with MAP4K4 (BioGRID) [PMID 35271311]; MAP7 (BioGRID) [PMID 30804502]; MAP7D1 (BioGRID) [PMID 30804502]; MAP7D3 (BioGRID) [PMID 30804502]; MAPK1 (BioGRID) [PMID 19847302]; MAPK3 (BioGRID) [PMID 19847302]; MAPKAPK3 (BIND) [PMID 15688037]; MAPT (IntAct) [PMID 35063084]; MARS1 (BIND) [PMID 15616580]; MATR3 (BioGRID) [PMID 30804502]; MAU2 (BioGRID) [PMID 30804502]; MAX (BioGRID) [PMID 30804502]; MAZ (BioGRID) [PMID 30804502]; MBD1 (BioGRID) [PMID 30804502]; MBD2 (BioGRID) [PMID 30804502]; MBD3 (BioGRID) [PMID 30804502]; MBD4 (BioGRID) [PMID 30804502]; MBD5 (BioGRID) [PMID 36180891]; MBD6 (BioGRID) [PMID 36180891]; MBIP (BioGRID) [PMID 30804502]; MBTD1 (IntAct/BioGRID) [PMID 27153538, 30804502]; MCCC1 (BioGRID) [PMID 30804502]; MCCC2 (BioGRID) [PMID 30804502]; MCM10 (BioGRID) [PMID 35271311]; MCM2 (IntAct/DIP/BioGRID) [PMID 19862764, 25963833, 26167883, 27248496, 28514442, 33961781].
H4C2 interacts with MCM3 (IntAct/BioGRID) [PMID 19862764]; MCM4 (IntAct/BioGRID) [PMID 19862764, 27248496, 28514442, 33961781]; MCM5 (IntAct/BioGRID) [PMID 19862764, 25963833]; MCM6 (IntAct/BioGRID) [PMID 19862764, 27248496, 28514442, 33961781]; MCM7 (IntAct/BioGRID) [PMID 19862764, 27248496, 28514442, 33961781]; MCPH1 (BioGRID) [PMID 30804502]; MCRS1 (BioGRID) [PMID 30804502]; MDC1 (BioGRID) [PMID 27248496, 30804502]; MDFI (BIND) [PMID 15688035]; MDM2 (BIND) [PMID 15546622, 15616580]; MDN1 (BioGRID) [PMID 27248496, 30804502]; ME1 (BIND) [PMID 15688035]; MEAF6 (BioGRID) [PMID 30804502]; MECOM (BioGRID) [PMID 23858473, 30804502]; MECP2 (BioGRID) [PMID 21278419, 30804502]; MED1 (BioGRID) [PMID 27248496, 30804502]; MED10 (BioGRID) [PMID 30804502]; MED13 (BIND) [PMID 15616580]; MED17 (BioGRID) [PMID 30804502]; MED29 (BioGRID) [PMID 30804502]; MED4 (BioGRID) [PMID 30804502]; MED6 (BioGRID) [PMID 30804502]; MED9 (BioGRID) [PMID 30804502]; MEN1 (BioGRID) [PMID 14992727, 30804502]; MEPCE (BioGRID) [PMID 29845934].
H4C2 interacts with METAP2 (BIND) [PMID 15616580]; METTL1 (DIP) [PMID 26751069]; METTL14 (IntAct/BioGRID) [PMID 29507755]; METTL3 (IntAct/BioGRID) [PMID 29507755]; MFAP1 (BioGRID) [PMID 30804502]; MGA (BioGRID) [PMID 30804502]; MGMT (BIND/BioGRID) [PMID 15765097, 16226712]; MICALL2 (BioGRID) [PMID 36307841]; MIDEAS (BioGRID) [PMID 30804502]; MIER1 (BioGRID) [PMID 30804502]; MIF (BioGRID) [PMID 27248496]; MIS18A (BIND) [PMID 15345777]; MISP (BioGRID) [PMID 30804502]; MITF (BioGRID) [PMID 30804502]; MKI67 (BioGRID) [PMID 30804502]; MKRN2 (BIND) [PMID 15688037]; MLH1 (BIND) [PMID 15688037]; MLLT1 (BioGRID) [PMID 25921070, 30804502]; MLX (BioGRID) [PMID 30804502]; MLXIP (BioGRID) [PMID 30804502]; MLXIPL (BioGRID) [PMID 30804502]; MME (BIND) [PMID 15688037]; MMS22L (IntAct/BioGRID) [PMID 28514442, 33961781]; MNT (BioGRID) [PMID 30804502]; MOGS (BioGRID) [PMID 30804502].
H4C2 interacts with MORF4L1 (BioGRID) [PMID 30804502]; MORF4L2 (BioGRID) [PMID 30804502]; MPG (BioGRID) [PMID 30804502]; MPHOSPH8 (BioGRID) [PMID 30804502, 35831314]; MRE11 (BioGRID) [PMID 27248496, 30804502, 32966758]; MRGBP (BioGRID) [PMID 30804502]; MRPS14 (BioGRID) [PMID 33961781]; MSANTD3 (BioGRID) [PMID 30804502]; MSH2 (BioGRID) [PMID 30804502]; MSH3 (BioGRID) [PMID 27248496, 30804502]; MSL1 (BioGRID) [PMID 30804502]; MSL2 (BioGRID) [PMID 21726816, 30804502]; MSL3 (BioGRID) [PMID 16227571, 20943666, 30804502]; MTA1 (IntAct/BioGRID) [PMID 26028330, 30804502]; MTA2 (IntAct/BioGRID) [PMID 21983900, 27248496, 30804502]; MTDH (BioGRID) [PMID 30804502]; MTF1 (BioGRID) [PMID 28416769]; MTF2 (BioGRID) [PMID 30804502]; MTNAP1 (BioGRID) [PMID 30804502]; MTO1 (BIND) [PMID 15688035]; MTREX (BioGRID) [PMID 30804502]; MTUS1 (BIND) [PMID 15765097]; MUS81 (BioGRID) [PMID 30804502]; MVP (BioGRID) [PMID 33961781]; MXD4 (BioGRID) [PMID 30804502].
H4C2 interacts with MXI1 (BioGRID) [PMID 30804502]; MYB (BioGRID) [PMID 29954426]; MYBBP1A (BioGRID) [PMID 27248496, 30804502]; MYBL2 (BioGRID) [PMID 30804502]; MYC (BIND/IntAct/BioGRID) [PMID 15765097, 23079660, 29467282, 30804502, 35013218, 36424410]; MYCN (BioGRID) [PMID 35013218]; MYH10 (BioGRID) [PMID 27248496]; MYH8 (IntAct/BioGRID) [PMID 28514442]; MYH9 (BioGRID) [PMID 30804502]; MYL6 (BioGRID) [PMID 30804502]; MYLK (BIND) [PMID 15765097]; MYLK2 (IntAct/BioGRID) [PMID 31980649]; MYO1E (BioGRID) [PMID 35271311]; MYPOP (BioGRID) [PMID 30804502]; NAA40 (IntAct/DIP/BioGRID) [PMID 25619998, 30804502, 33916271]; NAB2 (BIND) [PMID 15616580]; NAIF1 (BioGRID) [PMID 30804502]; NAP1L1 (IntAct/BioGRID) [PMID 24463511, 24502978, 27248496, 30902546]; NAP1L4 (BioGRID) [PMID 9325046, 27248496]; NAPSA (BioGRID) [PMID 30804502]; NASP (IntAct/BioGRID) [PMID 19862764, 20167597, 28514442, 29104064, 33961781, 34786730 and 1 more]; NAT10 (BioGRID) [PMID 30804502]; NBN (BioGRID) [PMID 30804502]; NCAM2 (BIND) [PMID 15345777]; NCAPD3 (BioGRID) [PMID 30804502].
H4C2 interacts with NCAPH (BioGRID) [PMID 27248496]; NCAPH2 (BioGRID) [PMID 30804502]; NCBP2 (IntAct/BioGRID) [PMID 30804502, 32960270]; NCBP2AS2 (BioGRID) [PMID 30804502]; NCBP3 (IntAct/BioGRID) [PMID 32960270, 34079125]; NCK1 (BioGRID) [PMID 35271311]; NCL (BioGRID) [PMID 30804502, 35831314]; NCLN (BioGRID) [PMID 30804502]; NCOA2 (BioGRID) [PMID 14747462]; NCOA3 (BioGRID) [PMID 11163245, 14747462]; NCOA4 (BIND) [PMID 15870692]; NCOA5 (BioGRID) [PMID 30804502]; NCOA6 (BioGRID) [PMID 30804502]; NCOR1 (BioGRID) [PMID 15832170, 30804502]; NCOR2 (BIND/BioGRID) [PMID 12840002, 15616580, 15832170, 30804502]; NDC1 (BioGRID) [PMID 30804502]; NDN (BioGRID) [PMID 32529326]; NDUFA5 (BioGRID) [PMID 30804502]; NDUFB10 (BioGRID) [PMID 30804502]; NDUFS6 (BioGRID) [PMID 30804502]; NDUFS8 (BioGRID) [PMID 30804502]; NEB (IntAct/BioGRID) [PMID 30021884]; NECAP1 (BioGRID) [PMID 35271311]; NEK1 (BIND) [PMID 15616580]; NEK2 (BioGRID) [PMID 29863498].
H4C2 interacts with NEMP1 (BioGRID) [PMID 30804502]; NFE2L2 (BioGRID) [PMID 30804502]; NFIA (BioGRID) [PMID 30804502]; NFIB (BioGRID) [PMID 30804502]; NFIC (BioGRID) [PMID 30804502]; NFIL3 (BioGRID) [PMID 30804502]; NFIX (BioGRID) [PMID 30804502]; NFKB1 (IntAct) [PMID 25609649]; NFKBIL1 (BioGRID) [PMID 30804502]; NFRKB (BioGRID) [PMID 30804502]; NFX1 (BioGRID) [PMID 17267499]; NFXL1 (BioGRID) [PMID 30804502]; NGDN (BioGRID) [PMID 30804502]; NHP2 (BioGRID) [PMID 30804502]; NIFK (BioGRID) [PMID 30804502]; NINL (BioGRID) [PMID 28718761]; NIP7 (BioGRID) [PMID 30804502]; NIPBL (BioGRID) [PMID 30804502]; NKRF (BioGRID) [PMID 30804502]; NKTR (BioGRID) [PMID 30804502]; NKX2-1 (BioGRID) [PMID 28192407]; NLGN1 (IntAct) [PMID 24502978]; NME2 (BioGRID) [PMID 27248496]; NOC2L (BioGRID) [PMID 16322561, 30804502]; NOL10 (BioGRID) [PMID 30804502].
H4C2 interacts with NOL11 (BioGRID) [PMID 30804502]; NOL7 (BioGRID) [PMID 30804502]; NOL8 (BioGRID) [PMID 30804502]; NOL9 (BioGRID) [PMID 30804502]; NOLC1 (IntAct/BioGRID) [PMID 24502978, 30804502]; NOM1 (BioGRID) [PMID 30804502]; NONO (BioGRID) [PMID 30804502]; NOP10 (BioGRID) [PMID 30804502]; NOP16 (BioGRID) [PMID 30804502]; NOP2 (BioGRID) [PMID 30804502]; NOP56 (BioGRID) [PMID 27248496, 30804502]; NOP58 (BioGRID) [PMID 27248496, 30804502]; NOP9 (BioGRID) [PMID 30804502]; NPAT (IntAct/BioGRID) [PMID 28514442, 33961781]; NPM1 (IntAct/BioGRID) [PMID 16107701, 19862764, 20080577, 24502978, 29104064, 30804502 and 2 more]; NPM3 (BioGRID) [PMID 30804502]; NR2C2 (BioGRID) [PMID 30463901, 30804502]; NR2F1 (BioGRID) [PMID 30804502]; NR3C1 (BioGRID) [PMID 35124280]; NR4A1 (BioGRID) [PMID 30804502]; NRIP1 (BIND) [PMID 15345777]; NSD1 (BioGRID) [PMID 21806967, 24412544, 25494638, 30804502]; NSD2 (BioGRID) [PMID 25494638, 30804502, 31248990]; NSD3 (BioGRID) [PMID 25494638, 30804502]; NSUN5P2 (IntAct) [PMID 24502978].
H4C2 interacts with NTHL1 (BioGRID) [PMID 30804502]; NTRK1 (BIND/BioGRID) [PMID 15870692, 25921289]; NTS (BIND) [PMID 15616580]; NUCKS1 (BioGRID) [PMID 35271311]; NUDCD2 (BioGRID) [PMID 32665550]; NUDT21 (BioGRID) [PMID 30804502]; NUMA1 (BioGRID) [PMID 27248496, 30804502, 35271311]; NUP107 (BioGRID) [PMID 30804502]; NUP133 (BioGRID) [PMID 30804502]; NUP153 (BioGRID) [PMID 27248496, 30804502]; NUP188 (BioGRID) [PMID 30804502]; NUP205 (IntAct) [PMID 24502978]; NUP214 (BioGRID) [PMID 30804502]; NUP43 (BioGRID) [PMID 30804502, 37689310]; NUP50 (BioGRID) [PMID 30804502]; NUP62 (BioGRID) [PMID 30804502]; NUP88 (BioGRID) [PMID 30804502]; NUP93 (BioGRID) [PMID 30804502]; NUP98 (BioGRID) [PMID 30804502]; NUPR1 (BioGRID) [PMID 32780723]; NUSAP1 (BioGRID) [PMID 30804502]; NXF1 (BioGRID) [PMID 30804502]; OBSL1 (BioGRID) [PMID 24711643]; OGT (BioGRID) [PMID 30804502]; ONECUT2 (BioGRID) [PMID 30804502].
H4C2 interacts with ORC1 (IntAct/BioGRID) [PMID 22398447, 30804502, 31160578, 34581668]; ORC2 (BioGRID) [PMID 20850016, 30804502]; ORC3 (BioGRID) [PMID 20850016, 27248496, 30804502]; ORC4 (BioGRID) [PMID 20850016]; ORC5 (BioGRID) [PMID 20850016, 30804502]; OSBP (BioGRID) [PMID 22863883]; OSBPL3 (BioGRID) [PMID 30804502]; OSTM1 (BIND) [PMID 15688035]; OTX1 (BioGRID) [PMID 30804502]; OVOL2 (BioGRID) [PMID 35896951]; PABPC1 (BioGRID) [PMID 35831314]; PABPC4 (BioGRID) [PMID 27248496]; PABPN1 (BioGRID) [PMID 30804502]; PADI4 (BIND) [PMID 15345777]; PAF1 (BioGRID) [PMID 30804502]; PAGE5 (BioGRID) [PMID 33961781]; PAGR1 (BioGRID) [PMID 30804502]; PAK1 (BIND/BioGRID) [PMID 15864311]; PAK2 (BioGRID) [PMID 21724829]; PALB2 (BioGRID) [PMID 30804502, 32041954]; PAM16 (BioGRID) [PMID 30804502]; PAN2 (BioGRID) [PMID 23398456]; PARP1 (IntAct/BioGRID) [PMID 19470756, 20525793, 24463511, 27248496, 30804502, 33961781 and 2 more]; PARP10 (BIND/BioGRID) [PMID 15674325]; PARP2 (BioGRID) [PMID 27248496, 30804502, 33961781].
H4C2 interacts with PATZ1 (BioGRID) [PMID 30804502]; PAX6 (BioGRID) [PMID 30804502]; PAXBP1 (BIND/BioGRID) [PMID 15345777, 30804502]; PAXIP1 (BioGRID) [PMID 30804502]; PBK (BIND) [PMID 15765097]; PBRM1 (BioGRID) [PMID 20368734, 27248496, 30804502]; PC (BioGRID) [PMID 30804502]; PCBP1 (BioGRID) [PMID 30804502]; PCBP2 (BioGRID) [PMID 30804502]; PCCA (BioGRID) [PMID 30804502]; PCGF1 (BioGRID) [PMID 30804502]; PCGF6 (BioGRID) [PMID 30804502]; PCNA (DIP/BioGRID) [PMID 26751069, 27248496]; PDCD11 (BioGRID) [PMID 30804502]; PDE10A (BIND) [PMID 15688035]; PDGFC (BIND) [PMID 15616580]; PDS5A (BioGRID) [PMID 27248496, 30804502]; PDS5B (BioGRID) [PMID 27248496]; PELP1 (BioGRID) [PMID 15456770, 30804502]; PENK (BIND) [PMID 15765097]; PES1 (BioGRID) [PMID 27248496]; PEX11B (BioGRID) [PMID 30804502]; PFDN5 (BIND) [PMID 15616580]; PGAM5 (BioGRID) [PMID 30804502]; PGR (BIND) [PMID 15019994].
H4C2 interacts with PHB1 (BioGRID) [PMID 27025967, 30804502]; PHC2 (BioGRID) [PMID 30804502]; PHC3 (BioGRID) [PMID 30804502]; PHF1 (BioGRID) [PMID 29846670]; PHF12 (BioGRID) [PMID 30804502]; PHF14 (BioGRID) [PMID 27248496, 30804502]; PHF2 (BioGRID) [PMID 30804502]; PHF20 (IntAct/BioGRID) [PMID 16415788, 22449972, 30804502]; PHF20L1 (IntAct) [PMID 16415788]; PHF21A (BioGRID) [PMID 30804502]; PHF3 (BioGRID) [PMID 30804502]; PHF5A (BioGRID) [PMID 30804502]; PHF6 (BioGRID) [PMID 27248496]; PHF8 (BioGRID) [PMID 20622853, 30804502]; PHGDH (BioGRID) [PMID 36147463]; PHIP (BioGRID) [PMID 29089422]; PHRF1 (BioGRID) [PMID 30804502]; PIGR (BioGRID) [PMID 34638806]; PIH1D1 (BioGRID) [PMID 28515276]; PINK1 (BioGRID) [PMID 31300519]; PITX1 (BioGRID) [PMID 30804502]; PKD2 (BIND) [PMID 15616580]; PKP3 (BioGRID) [PMID 30804502]; PLEKHA4 (BioGRID) [PMID 31091453]; PLRG1 (BioGRID) [PMID 27248496, 30804502].
H4C2 interacts with PML (BioGRID) [PMID 17239008]; PNISR (BioGRID) [PMID 30804502]; PNKP (BioGRID) [PMID 27248496, 30804502]; PNN (BioGRID) [PMID 30804502]; POGZ (BioGRID) [PMID 27248496, 30804502]; POLA1 (BioGRID) [PMID 30104407]; POLB (BioGRID) [PMID 30804502]; POLDIP3 (BioGRID) [PMID 27248496, 30804502]; POLE3 (BioGRID) [PMID 30804502]; POLR1A (BioGRID) [PMID 27248496]; POLR1C (BioGRID) [PMID 30804502]; POLR1E (BioGRID) [PMID 30804502]; POLR1G (BioGRID) [PMID 30804502]; POLR2A (BioGRID) [PMID 30804502, 35831314]; POLR2B (BioGRID) [PMID 30804502]; POLR2C (BioGRID) [PMID 30804502]; POLR2D (BioGRID) [PMID 30804502, 35271311]; POLR2E (BioGRID) [PMID 30804502]; POLR2F (BioGRID) [PMID 30804502]; POLR2H (BioGRID) [PMID 30804502]; POLR2I (BioGRID) [PMID 30804502]; POLR2K (BioGRID) [PMID 30804502]; POLR2L (BioGRID) [PMID 30804502]; POLR3E (BioGRID) [PMID 30804502]; POM121C (BioGRID) [PMID 30804502].
H4C2 interacts with POP1 (BioGRID) [PMID 27248496, 30804502]; POPDC2 (BIND) [PMID 15688037]; POT1 (BioGRID) [PMID 30804502]; PPAN (BioGRID) [PMID 27248496]; PPHLN1 (BioGRID) [PMID 30804502]; PPIG (BioGRID) [PMID 30804502]; PPIH (BioGRID) [PMID 30804502]; PPIL4 (IntAct) [PMID 30021884]; PPM1G (BioGRID) [PMID 22863883]; PPM1H (IntAct) [PMID 31663853]; PPP1CA (BioGRID) [PMID 30804502]; PPP1CB (BioGRID) [PMID 27248496, 30804502]; PPP1CC (BioGRID) [PMID 30344098, 30804502]; PPP1R10 (BioGRID) [PMID 30804502]; PPP2R1A (BioGRID) [PMID 27248496, 30804502]; PPTC7 (BioGRID) [PMID 33961781]; PQBP1 (BioGRID) [PMID 30804502]; PRAME (IntAct/BioGRID) [PMID 23460923]; PRC1 (BioGRID) [PMID 30804502, 31586073]; PRDM11 (BioGRID) [PMID 30804502]; PRDM13 (IntAct/BioGRID) [PMID 24981860]; PRDM2 (BIND/BioGRID) [PMID 15765097, 30804502]; PRDX3 (BioGRID) [PMID 27248496]; PREB (BioGRID) [PMID 30804502]; PRICKLE4 (BIND) [PMID 15688035].
H4C2 interacts with PRKAB2 (IntAct) [PMID 24625528]; PRKACB (BioGRID) [PMID 34244791]; PRKAR2A (BioGRID) [PMID 27248496]; PRKCA (IntAct) [PMID 32814053]; PRKCB (IntAct/BioGRID) [PMID 31980649]; PRKDC (IntAct/BioGRID) [PMID 24463511, 24502978, 27248496, 30804502]; PRKN (BioGRID) [PMID 24244333, 32929329, 35256949, 35509820]; PRMT1 (IntAct/DIP/BioGRID) [PMID 11387442, 12704081, 15911693, 17043108, 17264152, 17426288 and 5 more]; PRMT3 (BioGRID) [PMID 22863883]; PRMT5 (IntAct/DIP/BioGRID) [PMID 14559996, 15485929, 15670829, 18404153, 20951943, 23071334 and 4 more]; PRMT6 (BioGRID) [PMID 18079182, 23349634]; PRMT7 (BioGRID) [PMID 17048991]; PRMT8 (BioGRID) [PMID 16051612, 17925405]; PRP4K (BioGRID) [PMID 27248496, 30804502]; PRPF19 (BioGRID) [PMID 30804502]; PRPF3 (BioGRID) [PMID 27248496, 30804502]; PRPF31 (BioGRID) [PMID 27248496, 30804502]; PRPF38A (BioGRID) [PMID 30804502]; PRPF4 (BioGRID) [PMID 30804502]; PRPF40A (BioGRID) [PMID 30804502]; PRPF6 (BioGRID) [PMID 27248496, 30804502]; PRPF8 (BioGRID) [PMID 28515276, 30804502]; PRR12 (BioGRID) [PMID 30804502]; PRSS21 (BioGRID) [PMID 30804502]; PSCA (BIND) [PMID 15765097].
H4C2 interacts with PSIP1 (BioGRID) [PMID 30804502]; PSME4 (IntAct/BioGRID) [PMID 23706739, 32447347]; PSMG1 (BIND) [PMID 15345777]; PTBP1 (BioGRID) [PMID 30804502]; PTCD3 (BioGRID) [PMID 35831314]; PTPN13 (BIND) [PMID 15616580]; PTPN6 (BioGRID) [PMID 35938192]; PTPRF (IntAct/BioGRID) [PMID 30021884]; PTPRG (BIND) [PMID 15688037]; PTRH2 (BioGRID) [PMID 30804502]; PURA (BioGRID) [PMID 27248496]; PURB (BioGRID) [PMID 27248496]; PVT1 (BIND) [PMID 15765097]; PWP2 (IntAct) [PMID 24502978]; PWWP2A (BioGRID) [PMID 30804502]; PXK (BIND) [PMID 15688037]; PXN (BIND) [PMID 15163412]; PYHIN1 (IntAct/BioGRID) [PMID 25665578]; QARS1 (BioGRID) [PMID 27248496]; QSER1 (BioGRID) [PMID 30804502]; RAB1A (IntAct) [PMID 24502978]; RAB3B (BioGRID) [PMID 34079125]; RABL3 (BioGRID) [PMID 30804502]; RACGAP1 (BioGRID) [PMID 27248496, 30804502]; RACK1 (BioGRID) [PMID 20410295].
H4C2 interacts with RAD18 (BioGRID) [PMID 30804502, 31076518]; RAD21 (BioGRID) [PMID 22145905, 27248496, 30804502]; RAD23A (BioGRID) [PMID 32209475]; RAD23B (BioGRID) [PMID 27248496, 30804502]; RAD50 (BioGRID) [PMID 30804502]; RAD51B (BIND/IntAct) [PMID 14595808]; RAE1 (BioGRID) [PMID 30804502]; RAG1 (BioGRID) [PMID 20122409]; RAI1 (BioGRID) [PMID 27248496, 30804502]; RALBP1 (IntAct/BioGRID) [PMID 31980649]; RALY (IntAct/BioGRID) [PMID 24502978, 30804502]; RALYL (IntAct) [PMID 24502978]; RAN (IntAct/BioGRID) [PMID 30021884, 30804502]; RANBP2 (BioGRID) [PMID 27248496, 30804502]; RANGAP1 (BioGRID) [PMID 27248496, 30804502]; RAPGEF2 (BioGRID) [PMID 25332235]; RARA (BioGRID) [PMID 16107701, 20080577, 29104064, 30804502, 34079125, 35831314]; RARB (BIND) [PMID 15688037]; RASAL1 (BIND) [PMID 15616580]; RAVER1 (BioGRID) [PMID 30804502]; RB1 (IntAct/BioGRID) [PMID 19249677]; RBBP4 (BIND/IntAct/BioGRID) [PMID 8858152, 9427644, 12628926, 19862764, 23178455, 24920672 and 7 more]; RBBP5 (BioGRID) [PMID 27248496, 30804502]; RBBP6 (BioGRID) [PMID 30804502]; RBBP7 (IntAct/DIP/BioGRID) [PMID 9427644, 18571423, 19862764, 20953179, 28514442, 29104064 and 2 more].
H4C2 interacts with RBBP8 (BioGRID) [PMID 31636387]; RBFOX2 (BioGRID) [PMID 30804502]; RBM10 (BioGRID) [PMID 27248496, 30804502]; RBM14 (BioGRID) [PMID 30804502]; RBM15 (BioGRID) [PMID 30804502]; RBM15B (BioGRID) [PMID 30804502]; RBM17 (BioGRID) [PMID 30804502]; RBM22 (BioGRID) [PMID 30804502]; RBM25 (BioGRID) [PMID 30804502]; RBM27 (BioGRID) [PMID 30804502]; RBM28 (BioGRID) [PMID 30804502]; RBM3 (BioGRID) [PMID 30804502]; RBM39 (BioGRID) [PMID 28302793, 30804502]; RBM4 (BioGRID) [PMID 30804502]; RBM42 (BioGRID) [PMID 30804502]; RBM45 (IntAct/BioGRID) [PMID 26979993]; RBM5 (BioGRID) [PMID 30804502]; RBM7 (BioGRID) [PMID 30804502]; RBM8A (BioGRID) [PMID 30804502]; RBMS3 (BIND) [PMID 15688037]; RBMX (BioGRID) [PMID 30804502]; RBMX2 (BioGRID) [PMID 30804502]; RBPJ (BioGRID) [PMID 30804502]; RBSN (BIND) [PMID 15688037]; RBX1 (BioGRID) [PMID 22863883, 30349055, 30804502].
H4C2 interacts with RC3H1 (BioGRID) [PMID 30209976]; RC3H2 (BioGRID) [PMID 30209976]; RCC1 (IntAct/BioGRID) [PMID 20347844, 30021884, 30804502]; RCC2 (BioGRID) [PMID 30804502]; RCHY1 (BioGRID) [PMID 34091597]; RCOR1 (BioGRID) [PMID 30804502]; RCOR3 (BioGRID) [PMID 30804502]; RECQL4 (BioGRID) [PMID 29229926]; RECQL5 (BioGRID) [PMID 30804502]; REEP4 (BioGRID) [PMID 30804502]; REEP5 (BioGRID) [PMID 34079125]; REST (BioGRID) [PMID 27976729, 30804502]; RFC1 (BIND/BioGRID) [PMID 15616580, 27248496, 30804502]; RFC2 (BioGRID) [PMID 27248496, 30804502]; RFC3 (BioGRID) [PMID 27248496, 30804502]; RFC4 (BioGRID) [PMID 27248496, 30804502]; RFC5 (BioGRID) [PMID 27248496, 30804502]; RFWD3 (BioGRID) [PMID 30804502]; RFX5 (BioGRID) [PMID 30804502]; RFX7 (BioGRID) [PMID 30804502]; RFXANK (BioGRID) [PMID 30804502]; RFXAP (BioGRID) [PMID 30804502]; RGPD3 (BioGRID) [PMID 30804502]; RIC1 (IntAct) [PMID 24502978]; RIF1 (BioGRID) [PMID 27248496, 30804502].